# posterior part of Int

Organism: Mus musculus (genes given as human orthologs)
Source: Harmonizome dataset Allen Brain Atlas Adult Mouse Brain Tissue Gene Expression Profiles
Set type: tissue
Association: gene-tissue associations by differential expression of gene across tissues
Measurement: gene expression by in situ hybridization

High expression (877):
GPR39, SLC10A1, N4BP3, NOPCHAP1, SMC1A, NUP37, UBE2C, ARG2, BPHL, CIMIP4, DNAAF19, BRME1, ABCB10, AGTR2, ESRRB, PBX1, MOCOS, RAD23A, ATF1, PDE6H, HECTD1, RHOT1, CYB561A3, SPATA6, ZNF585A,
TMEM202, ANKRD22, XPO4, HAS1, CLDN14, SPAG9, BNC2, RAD21, SPIRE2, PKLR, NDUFB6, GRSF1, RUVBL1, FGF18, PUS7L, CEP295, RCBTB1, C14orf39, TAF7L, RINT1, HCFC1R1, PDE12, ESRRG, AOC2, MCOLN1,
FOXF1, MARK1, MECR, TTC39B, B9D1, YIF1A, NOP10, MSANTD4, OOSP2, GTPBP8, CDK8, DGLUCY, ARFIP1, TMEM184C, RNF34, S100A14, NPRL3, STK24, LTBP3, NUP153, DHRS13, VEGFD, GLI2, CHST2, OGDHL,
DDX1, RENBP, UACA, POM121L2, HMBOX1, IGF2R, ACSL6, WDR59, RIIAD1, RRN3, INO80C, ERBIN, TMEM256, FBXO24, NDUFA3, DBI, HAS3, SLC25A30, FITM2, ZCWPW2, C6orf47, ASXL1, SAXO6, NDUFA1, CAD,
OFD1, PPP2R5B, CLIC3, RFT1, ITGB1BP2, KIFC3, PKN1, FAM78A, ITGB3BP, PLEKHM2, CENPL, TXN, ANKRD9, SLC36A1, TIMM8A, LRIF1, TDRP, SNRNP25, BLM, PC, MRM1, LRIG2, CCR7, ZNF397, LAMTOR3,
MOB1B, CCDC120, S100A1, CYP4A11, VWC2, CATSPER2, FKBP7, LRRC1, ST3GAL6, F5, FHAD1, RAP1GAP2, SLC25A46, CNOT11, FRAT2, MRPS18A, SACM1L, GANC, ABCG1, C5orf47, TSEN54, ACYP2, SAT1, GBGT1, RTP1,
GPAT3, PRKAG1, ZUP1, ATN1, ANKFN1, WDR35, SELENOI, CFAP107, ITPR2, VEGFA, DARS1, MGAT3, CLCA4, MIPOL1, KCNJ10, OR1M1, SLC60A2, TDP2, KIF3A, NR0B2, TMEM230, MED20, HCCS, MYO6, PROX2,
SERPINA9, GEMIN7, NECTIN4, GNPDA1, PCDHGB2, FAM221B, ZFP62, CHCHD7, ZNF707, RNF112, TRIM45, THNSL1, SLC16A1, NIPAL1, SIAE, RHOQ, FBXO40, TEX264, ARHGEF39, PLEKHO1, PGM3, GOLPH3, ELOVL7, WARS1, FAM91A1,
UFM1, HEATR5B, TPRA1, BOLA3, DIP2A, CDKN2AIP, PCDHGB5, PCGF3, HNF1A, CMC1, MRPL34, GP2, ZFP36L2, DOK1, PCYOX1L, TSEN15, AOAH, KCNN4, ITGB2, PHACTR4, CD2AP, MIGA1, TMEM151B, SPMIP3, NOG,
FBXL15, ZNF597, C9orf50, RNF19A, SPATC1, PTGFR, GP1BA, PDCD10, CD37, LRFN4, OARD1, HMGXB4, ZCCHC2, DTNA, LRRC20, DRC5, CFAP263, METTL16, MFRP, ZNF454, PIDD1, PHACTR3, NEK4, FUNDC2, PCK1,
CAPN2, PLCH2, CCDC85B, RFTN2, ZNF558, SAMD10, PCYT1A, PTTG1, DDA1, IRS2, FBXL9P, UBTD1, TRMT2B, PPP1R14B, MED21, EAF1, NAXE, JADE3, TRIM71, SALL2, COQ10A, ZDHHC3, DOCK9, ZFAND1, NCAPD2,
KANK4, TRIM14, CHPF, EXOC2, TMEM127, MBD1, ELOVL5, RLIM, ASPRV1, TPCN1, STAR, UGT8, ASTE1, IKBKG, CSAD, TSC22D3, IL12RB2, NKAPL, NXPH4, ESRP2, TACR2, KAZALD1, ATXN7, TAF1C, ERAL1,
GPX4, GBF1, ZPBP, CFD, CABYR, ZNF526, SPATC1L, PLAAT1, MPC1, SUSD1, SLC16A8, ZBBX, RHBG, CABP7, COG6, IQCF5, PRDX5, MPP3, SLC25A33, RALGPS1, ECHS1, RSL1D1, GOLIM4, H2AJ, NOM1,
AP5Z1, PJVK, RRP1B, PTPRC, ATP1A4, SHMT2, RRAGB, SSTR5, DPYSL3, ERBB3, C1QBP, IL40, GLP2R, NUP54, PAN2, MON1A, ARL6IP1, C3orf62, KCNK6, PTRH1, PCOLCE2, PRMT3, VGLL1, CDK12, ZNF212,
NRSN1, RNF146, BPIFB2, GSKIP, PIEZO1, TNFSF13B, IFT20, MAP7, INTS2, ACADSB, RBAK, WTAP, CLEC14A, SMCO2, MRPL13, LYPD4, STK11, CIDEC, APOBEC2, KCNG4, ACSL5, FAM111A, COG7, TEN1, ANO10,
IL12B, POLRMT, APOO, CCDC102A, CPM, GFER, TRAF3IP3, ZKSCAN1, RNF133, HOXC9, ALDH2, VPS9D1, SLC45A4, LRRC14, HSDL1, CNOT2, ZBTB44, BIRC7, SEC14L3, DDO, SIRT2, RASSF4, ST8SIA1, SPRY4, TSNAXIP1,
NR6A1, AQP1, MSH4, TCHP, LRRC10B, LOC100132146, HEY2, STK35, SPA17, MRPL16, KIAA2013, PVALB, CNTFR, DOK3, FCMR, KCNJ11, PACSIN2, PABPC1L, SNORC, PDIA4, CYTH1, NOP14, MSANTD1, RPF1, S1PR2,
RBPJ, OLFM4, TCAIM, ANKRD34B, CITED1, ZFYVE9, NDUFB3, RAD52, ATXN7L1, TRIM47, SLC25A13, SUGT1, SOS1, ADGRA3, STARD9, TREML1, ORC3, SUN3, RIBC1, SLC30A5, STEAP2, ERCC5, LRRC18, LRRC30, CFAP96,
HIRA, TLCD3B, IQSEC1, KDELR2, RILP, VGLL3, PARM1, PDHX, LOC100652824, CEP43, FBLN7, PITRM1, PALS1, RABEP1, LIN28A, DNAJB14, ECI2, CERK, CBLN1, DDX49, RUNX2, ATP5F1C, DELE1, ATP6V1G3, GPR18,
MFAP3L, IFFO1, CCR1, INHBB, KIF6, PRELP, NAF1, EOGT, CPEB3, KCNC1, AP1M1, LAMTOR2, CHP2, COQ6, LRRC75B, SPATA32, SLC4A2, MRPL47, GAS2, CWF19L2, ODF2, HADHB, HINFP, CA14, JMJD6,
ANKRD53, TOMM40L, NUMB, COL8A2, RGS13, SPRY3, SDCBP, CORO6, ZNF444, SKIC2, APPL2, ACOX2, WWOX, DDX51, UQCRHL, SH2B1, STX8, NINJ1, TMEM94, DMC1, C9orf78, RAB38, INTS15, DHRS1, LYPLA1,
MYO7A, SLC9D1, PARD6A, BSG, ASTN2, MAP3K9, THAP12, DIPK1B, SFMBT2, RWDD1, ARL6IP6, TBC1D9, HELQ, HHATL, ARHGEF19, PSME3, PLCL1, SNX14, VIPAS39, CA2, MPC2, RAB21, SLC29A4, KLHL38, FGF17,
ROR2, SCO1, MAGEA10, PTGDS, FUNDC1, BICD2, SOCS4, HIGD1B, KLHL9, PMM2, ZFTRAF1, SHLD2, ATP5MG, COX6A1, IFNGR1, CHN2, CEP295NL, MLPH, CRB2, WDR44, CARD9, THOC1, IL17RE, RPS6KA1, TEKTL1,
SLC41A2, ANKRD16, VAX2, TIMM44, BIN3, KLF3, ADAMTS4, SPATA22, CACNG7, LETM1, CTNNBIP1, NABP1, SNRK, ATP2B3, PPP3CC, KRT222, CCDC177, LY6D, PTPN2, POU4F2, GSPT1, DPF3, MVB12A, MAX, CADM3,
ANKS1A, TTR, PNPLA3, DDX17, LRRCC1, EIF3J, CTNNAL1, HIBCH, EFS, ST8SIA5, PGAP6, FASTKD2, IGF1R, CORO2B, IQGAP3, ZMYND10, DHX38, HEPH, SPP1, TMEM95, STK36, PIGX, AKTIP, MUCL3, TGFBRAP1,
PAQR4, SCN8A, ZNF274, PIGM, FHIP2B, FAAP20, KIF2B, GCAT, COMMD7, SEMA3B, HOXD8, CNDP2, PRXL2B, PHTF1, MANEA, HSD17B1, SIL1, ST3GAL2, PRRG2, WASF3, ACOT2, PDCD11, MAP7D2, ENO1, PRKAA1,
TTC23, B3GALT5, TMBIM1, FGF1, THSD7A, ACTR6, THOC7, AZIN2, RHOBTB1, BANF1, LOC101928991, INPP5E, TIGAR, CKLF, IL7R, TSPAN3, PLEKHG6, F2RL3, SLC4A5, VWA8, PTCHD4, DMRTC2, STPG3, SLC37A4, SELENOP,
MTCH2, TLR5, SCRN3, MAP7D1, KIF22, TAL2, PAX5, ORAI3, DNM3, FAM161B, PSCA, CCSER2, UPK2, GIT2, ZNF787, HPD, PPIG, CHD7, SHISAL2B, SLC39A9, EMB, QRSL1, PCGF5, ZSWIM4, PRDM14,
HMCN1, TRNP1, TFIP11, MYOM2, SORBS3, PHLDB1, TTLL5, MRPL49, LCMT2, TAF12, NIT1, TM4SF1, H1-0, ABLIM1, ALG1, NEUROD1, DUSP5, BTBD2, TMEM80, MYO10, S100A3, CYP2S1, ITGAX, SLC20A2, TMEM41B,
CKM, CCDC126, ARL13A, GLUD1, HFE, LARP4, LMTK1, CABLES2, TYW5, ENPEP, DIDO1, ZFP36L1, SI, BRS3, NDUFS1, PTGDR2, CHPF2, CROT, EIF2AK2, SOX15, GLS2, C1orf21, WDFY2, SLC35B4, TIMM21,
BRSK1, PLA2G7, DAZAP2, PEX16, MUM1, APOL2, TMEM267, PRPS2, F9, TMEM132A, NOL8, DIPK1C, FAM185A, SERPINF1, POLR2J, TSFM, ZBTB26, BICRA, GLTPD2, TKTL1, NREP, PDGFB, SIAH2, KCNQ1, TM6SF1,
SMAD7, SLC5A3, LTB, SLC24A5, ZC4H2, IFNA4, BCKDHB, MTRFR, PPA1, ITGA9, DMRT2, MUTYH, CCNI, DQX1, POLR1E, DUSP13B, TCAP, LRRC59, MLXIP, SF3B4, GLRX, KLF8, PGP, GEN1, CEP76,
MRGPRX1, ITPRIPL2, SLC12A2, FNDC8, POLG2, CCDC171, ARMH4, BNIP5, TMEM237, PRSS35, CACNB2, HDLBP, PPP2R2D, AMOTL2, MMP24, RASSF9, MOB4, LIMK1, ABCC10, HSD17B12, MARVELD3, AP5S1, TFEB, CCDC14, EPN3,
KL, GDF10, C18orf32, FADS6, KYAT3, LIPT2, PABIR1, HNRNPA2B1, TMEM207, CST9L, CNTN6, ALKBH6, NDUFB5, EXPH5, PSTK, TMEM72, PROSER1, CASQ2, IDH3B, APH1B, SLC15A5, PLTP, DOK7, PARPBP, GGH,
FOXR2, NFE2, TMEM81, CENATAC, ANK1, RGS9BP, TRMT13, ABCA5, OTUD6B, OTOP1, CLEC12B, PANX2, SKA2, CHERP, SYNE1, AGPS, PREB, TRABD, LMAN2, ZNF175, GRIN2C, FUT9, FAM163A, MYDGF, MDGA1,
PATL1, SNRNP200

Low expression (705):
MIOS, FBXL16, LTF, SCN3B, NME3, PDE4B, VKORC1, ATG10, BDNF, GNG2, PGAP1, EIF4ENIF1, VPS11, CASD1, GSTO2, CDH13, TGFB1I1, COMMD10, AURKA, WDR74, MBL2, FANCL, HSF2, PNOC, ZMYM3,
ARNT, TRPC4, ILKAP, PYGM, CNGA4, IFT56, THNSL2, TRPV1, SUPT6H, PRG2, IGSF1, AP2A2, IL36R, MYOCD, KCNQ5, PRKAR2B, SLC25A35, PEX12, TTC14, ARF6, PAXX, HYAL1, PDLIM7, LIX1, HNRNPD,
NECTIN3, LRATD1, SLC44A3, PTRH2, P2RY12, CPNE5, CD19, KEL, SIDT1, FXYD7, LRTM1, TGFB1, GALNT14, CCDC83, SLTM, CRH, PSAPL1, ARHGAP4, SATB1, KAT8, NPAS1, EPCAM, DCAF7, PCDH18, CHAC1,
EEF1B2, LRRC10, HTR1A, RAD54L, MED7, VWA5A, DMWD, SYNPR, GRM7, ATOH8, ATF7, NPY1R, LGALS12, HAND1, SP4, RSBN1L, HTR2A, CDRT4, FERMT2, GSX1, DISP3, CNTNAP3, CHD1L, OCIAD2, SEMA5A,
KCNA5, KLK5, FBXL6, ABCB7, RASGRP2, RNASE2, YY1, LRRC45, RYBP, TRIM39, TSPAN10, AARSD1, NUP58, BRINP3, PTPN1, RXFP3, NUCB2, TLR9, EHD2, CD300LD, MIXL1, ERC2, SPCS2, ATP8A1, FZD2,
LY6H, ADCYAP1, CNTN4, MMP16, RPAP3, CCN3, CCDC15, SLPI, PTH2R, RPS27L, DDR2, DKK3, ZNRF1, CAPN13, RAB3B, RXRG, S100A10, CD300C, SNAP29, CCDC117, SMAD5, TENT2, SLC8A1, PCDHA1, TNFSF13,
CWH43, COL25A1, PPP6C, ITGA11, PRKACB, CDC25C, SHMT1, ENTPD1, PRRC2B, FAH, HPCAL4, HMBS, RTL5, BSPRY, SH3PXD2B, S100A6, USP19, PPP1R14C, HNMT, ARF3, GRIK1, CERS5, CBX5, HPCA, ZDHHC2,
UTP4, CHRM4, FRAT1, GADL1, BNIP2, BAIAP3, DPF1, SBF2, CACNA1E, SYN2, RPL30, CDC14B, ACTBL2, TMLHE, AHRR, CD163, DLGAP4, PCDHGA12, FAM53A, RNF186, UBE2K, YIPF5, TIMP2, CPLANE1, KRT17,
UTP18, STX1A, CHAC2, VSIR, IP6K2, PLEKHM1, PPP1CA, PCDHA9, IL1RAPL1, ZNF250, PPP1R9A, NHERF4, UBE2T, LHFPL2, NAB2, RNF121, TLR2, MTERF4, ALKBH3, ANKS1B, PELI1, LOX, GFRA3, ARHGAP28, SSPN,
CRABP2, ASIC2, LCTL, SEMA3D, SRSF3, C1D, ASXL3, SLC14A2, CBLN2, DSC2, BCL11A, PRKAG2, SLC35F5, SHISA9, AVPR1A, SINHCAF, SOX12, OTULINL, ZNF790, BMP2, CTDSPL2, BMP3, KCNK2, HOOK1, ALDOB,
TIPE3, CHMP2A, TMEM9, TEX36, EPB41L4B, ASB15, MBD3L1, ARL6, MARVELD1, CRYL1, TMEM248, UGGT2, PCSK1, SRSF11, RRAS2, PDE1A, POLR1G, SENP7, NPY, TM7SF3, INPPL1, MARCHF7, AGR2, C2orf76, SLC35F2,
STYXL2, UBQLN2, MTHFR, MED1, CDC42EP2, RTCB, SEC13, PCDHA11, NPHP1, GP1BB, SPIDR, KDF1, SEC61B, RNASE9, SSR2, SLC35A1, RNF183, TRAK2, CELSR3, PCDHA4, CD1D, NR4A1, ZNF334, CHRNA2, SEMA3C,
USP12, RCC1L, SRSF2, NYX, MAP1S, PSMB8, CYRIA, CHUK, CAMK2A, NCK2, PTX3, PLEKHA2, PRPH2, GPR85, GPC3, KCNIP1, UNC13A, EGR1, USP11, CD180, LYPD1, WNT8A, FMO1, SNCA, SAG,
BET1, POLD1, CNTN5, KIF15, SLC50A1, DMTF1, RIPPLY3, EPS8L2, CD209, TSEN34, CAPS2, IL21, THBS3, CPB2, PSME1, OPRM1, STC1, REST, UGT2B17, C1S, ASTN1, CPNE8, SMC5, CISH, ENOX1,
DGKB, RAB11FIP3, FBXO45, CLEC1B, MZT2A, SELL, DLX6, CPNE4, OPN1LW, SETD1A, FGF2, LAT2, RPL3L, TMPRSS7, GABPA, PPEF2, NMRK1, BCL11B, HPRT1, ACP2, HNRNPDL, SEC16A, RFC3, NMT2, WNT9A,
LSM6, MUC15, HERC1, SERPINB13, ZAP70, CXADR, CDH11, ACP7, ASPDH, CMTR1, PCDHA3, BPIFB4, DOC2A, PUS10, FLRT1, PMS1, CDH4, FBLIM1, SDS, ARPP21, ASNSD1, MOSPD3, SNU13, MYO3B, ARPC3,
FBXL19, EPN2, ADAM21, SAMSN1, EMC3, BTBD16, MFSD2A, HSPA13, CSN3, KCNJ6, CACNA2D1, MARCKSL1, KLHL5, CAPZA3, PCDHA5, GPER1, SNAI3, MYOZ1, GABRA4, LSM12, ARHGAP19, DPEP2, SNX11, AQP8, MAP2K2,
SIX1, GPT2, SLX9, GPRASP3, PEG10, USP21, RSPO2, TSSC4, SLC26A8, CADM1, ANXA13, FHL5, IPO9, CNIH3, VN1R4, PCDHA12, KLK9, C19orf44, CLDN8, PPRC1, HSPB7, NOS3, LMO1, SLC12A7, OR51F2,
AADAT, CHRM1, UBE2E3, CYB5A, RGL1, WFDC9, TRIM27, SLC33A2, DBR1, ZNF623, IRGC, MRPS23, MTIF2, AFF4, UTP15, BCL3, KCNT2, SPRED3, KIFC2, GPR153, FCER2, ARHGDIA, CRTAC1, RPS25, KLK12,
QPCT, KCNG3, LRRC25, ALG6, NSD3, ERP44, CARTPT, TRA2B, MICOS10, IL1R2, SEMA4F, LZTS3, MEMO1, B3GALNT1, SLC5A7, DSG4, RASAL1, BATF3, AATF, GNAI2, GJB4, C11orf24, ZDBF2, SREBF2, GNG12,
RDH10, PABPN1, EXOSC2, BRINP2, TMEM17, LINGO2, PRR12, SLC44A5, KDM4B, TBPL2, LYPD3, LRCOL1, PER1, WNT5A, CHEK1, ADGRB3, GABRB3, CALHM5, BEX1, SUSD2, RNF151, HS2ST1, PARVG, ALDH3B1, MBOAT7,
THAP2, ATP11B, SIGLEC10, COPZ1, CCAR1, PFDN5, DDX5, CENPM, CA3, NFKB2, PRR14, NCOA5, PCDHGA11, CIMAP1A, ANO2, ST14, AHCTF1, PLGRKT, GOLGA7, F10, SFRP4, CHRNA5, CYP7B1, FCGR2B, PFN4,
RALBP1, MCFD2, REG3G, KDM5A, ST6GAL2, PCDHA10, VDR, RPS3, ATP1B4, RHBDL3, GALNTL6, F2RL2, RNF144A, TMEM79, OBP2B, TCTN3, PIGY, NAA16, ANKS4B, C18ORF21, MYCBPAP, LZIC, CPA4, MSLN, ANPEP,
ADH5, GPS1, MACIR, IFT27, MRPL50, RAB17, TWF2, IGDCC3, CTXN2, CYP4F22, RPS21, LLGL2, EIPR1, PRKCA, CDC14A, GGT1, DTYMK, GPR19, HEPHL1, AWAT2, TBC1D14, CYP4F8, NXPH2, CEMIP2, SGIP1,
TRHDE, GRP, PLSCR1, MAPK1, SMPDL3B, RBBP9, MEGF6, VIP, KAT7, SGCE, TMEM209, TRMT1, B4GALT3, GCH1, ZFR, VIPR2, RBM6, TMEFF2, JCAD, VPS35, GFPT2, PTPRT, DONSON, ARPC1B, ABCC12,
TP53, MINAR2, CYP20A1, GRIA1, TMED3, PQBP1, CRMP1, TMEM45B, CST6, BORCS5, GRHL1, PAK3, RNF2, NADSYN1, FOS, LDB1, NKAPD1, EXD2, CSF3R, PTPRH, LAMC1, ACKR2, ALPG, ACAD10, KLHL22,
TMC1, KCNJ2, PSD, ALKBH8, NGB, CHSY1, PPM1M, HCAR1, TMEM40, RMDN2, STMN1, CMBL, C19orf53, SBNO1, SFT2D1, PHF14, KCNIP2, VPS54, EIF2S1, NEDD8, ARID3B, EVC, XIRP2, NLRP2, ZMYM5,
LPL, PHC1, KEAP1, COL6A2, CEP170, TRAF3IP2, SFXN2, GPR17, ICA1L, NANP, NAA25, NIN, IFNAR1, NR2C1, DDX39B, MYO1B, CWC22, TNFRSF19, VGF, N4BP1, FNDC3A, AHCY, ASB4, SPAG11B, THUMPD1,
SSH3, MFSD1, TRIM21, CNTN1, FLRT3
